# L-kynurenine transmembrane transport

Organism: Bos taurus
Source: Gene Ontology annotations
Aspect: biological process
Evidence codes: IEA electronic annotation

The directed movement of L-kynurenine across a membrane.

Genes annotated directly (1):
- SLC7A11 (solute carrier family 7 member 11): involved in, IEA

Identifier: GO:0140924
Parent terms: is a L-alpha-amino acid transmembrane transport
